# PMC7565128 F2

Organism: Homo sapiens
Source: Enrichr library PFOCR Pathways 2023
Set type: genes read from a pathway figure of a published paper
Resource: https://pfocr.wikipathways.org/

Genes (10):
- SMO (smoothened, frizzled class receptor)
- SHH (sonic hedgehog signaling molecule)
- PTCH1 (patched 1)
- JUN (Jun proto-oncogene, AP-1 transcription factor subunit)
- APC (APC regulator of Wnt signaling pathway)
- LRP5 (LDL receptor related protein 5)
- LRP6 (LDL receptor related protein 6)
- MTOR (mechanistic target of rapamycin kinase)
- SOX9 (SRY-box transcription factor 9)
- GLI1 (GLI family zinc finger 1)

Study: PMC7565128
